chaperone-mediated autophagy
Mus musculus, Gene Ontology annotations

The autophagy process which begins when chaperones and co-chaperones recognize a target motif and unfold the substrate protein. The proteins are then transported to the lysosome where they are degraded.

Identifier: GO:0061684
Synonyms: chaperone-assisted selective autophagy
Parent terms: is a autophagy; is a protein catabolic process
Child terms with annotated genes: protein targeting to lysosome involved in chaperone-mediated autophagy (4)
Aspect: biological process
Evidence codes: IDA direct assay; IEA electronic annotation; IGI genetic interaction; IMP mutant phenotype; ISO sequence orthology; ISS sequence or structural similarity

Genes annotated directly (9):
- Zdhhc12 (zinc finger, DHHC domain containing 12): acts upstream of or within, ISO
- Atg5 (autophagy related 5): involved in, ISO; IEA
- Stub1 (STIP1 homology and U-Box containing protein 1): involved in, ISO; IEA
- Atg7 (autophagy related 7): involved in, ISO
- Atg9b (autophagy related 9B): acts upstream of or within, IMP (occurs in hepatocyte) PMID:28740555
- Lamp2 (lysosomal-associated membrane protein 2): acts upstream of or within, IMP PMID:18579532 | involved in, IGI with UniProtKB:P13473 PMID:18644871; IMP PMID:27628032; IDA PMID:30718432; ISS; 2 more
- Synpo2 (synaptopodin 2): involved in, ISO
- Bag3 (BCL2-associated athanogene 3): involved in, ISO; IEA
- Hspa8 (heat shock protein family A (Hsp70) member 8): acts upstream of or within, ISO | involved in, IDA PMID:30718432; ISS; ISO; IEA

Further genes annotated to more specific terms (1):
- Clu (clusterin)
